Set: Dlx5
Species: Mus musculus (genes given as human orthologs)
Database: Harmonizome dataset JASPAR Predicted Mouse Transcription Factor Targets 2025
Description: distal-less homeobox 5. This gene encodes a member of a homeobox transcription factor gene family similiar to the Drosophila distal-less gene. The encoded protein may play a role in bone development and fracture healing. Mutation in this gene, which is located in a tail-to-tail configuration with another member of the family on the long arm of chromosome 7, may be associated with split-hand/split-foot malformation. [provided by RefSeq, Jul 2008] (NCBI Entrez Gene Database, 1749)
Link: https://ncbi.nlm.nih.gov/gene/13395
Set type: transcription factor
Association: target gene-transcription factor associations predicted using known transcription factor binding site motifs
Measurement: association by computational motif search

Genes (1040):
SYCP3, SPIN2B, VN1R5, PRAMEF7, OR4C15, OR8K3, OR5P2, OR8G5, ZNF34, PRL, OR5B3, TAS2R14, SPOP, CLDN34, MRGPRX1, OR2AG2, RBMY1D, SSX4B, SERPINB9, CWC22, SLC22A9, CYP3A5, OR4A16, ALYREF, TAS2R10,
CCL21, OR14C36, DEFA6, MSANTD5, OR4B1, OR7G2, KLRC1, LILRB5, OR8H3, FPR2, SPATA31F1, KRTAP4-3, OR14A2, OR5T2, OR10AG1, OR5H15, SULT2A1, OR5K4, PRSS2, OR2AK2, OR2H1, PCDHB5, VN1R4, ZNF429, OR7D4,
FBXW12, IFNA7, KRTAP10-11, H2AL3, OR7E24, RNASE3, PMEL, IFIT1B, PCDHA4, OR5AN1, TCP10L, DSG1, OR4K15, OR5D3, OR4L1, FAM9B, CSTA, OR5AL1, CHIA, POTEA, OR4C11, CDC5L, CYP2A7, OR5M11, ASDURF,
CES1, OR6C70, RGS18, OR10Q1, CRISP3, OR2T5, SPINK9, DRGX, SERPINB3, SLCO1A2, OR5D18, TRAT1, CDH19, OR4D10, FCER2, OR4F17, GAL3ST3, CLEC4C, OR5I1, OR10S1, CES2, OR2A1, GSTM1, EIF2D, OR8A1,
H4C15, PZP, PKD2L2, OR6C1, OR5L1, TAC3, MAGEB6, HSD3B1, ADH7, OR6B3, OR4C46, ACOT1, MNDA, OR3A1, CD200R1, TCL1B, KHDC1L, GSDMC, OR7G1, BCL2A1, REG1B, SPATA25, ZFP69, DNAH5, ZNF536,
PFKFB1, PTCH2, ERVFRD-1, TMEM260, NLRP9, TRIM43B, OR52N2, OR6K2, OR11H4, OR4X2, DNAAF3, HAVCR1, KRTAP4-5, CPA1, KLRB1, NMT1, FAM50B, PRKAB1, REG1A, OR10D3, PLPPR2, OR5W2, FSHB, OR2T35, OLFM4,
MLH3, PCDHA9, SLC60A2, AADACL4, PM20D1, SLCO6A1, ZNF780A, AKR1B10, OTUD6B, CHCHD3, FHIT, KRTAP4-12, MMP1, GRAMD1C, ZNF724, TEFM, OR6C6, LPIN2, INSIG2, EPGN, DHRS3, SLCO1B1, OR8D1, MTFR2, ANKRD37,
IDI1, ATP5F1B, MRPS35, KLHDC1, OR8D2, SIRPB1, COPS2, OR4C45, NOP10, OR10C1, MAGEB5, PNKD, CRTC1, CLEC2D, OR5K3, CASP1, PCDHB4, OR6C2, OR8I2, MRPL41, FAIM, NLRP4, SKIDA1, BPIFC, DUSP28,
SPPL2A, SRMS, P2RY14, COX17, RNF6, H2BC13, PPM1K, RMP64, NQO1, CYB5B, ERCC5, SELENOI, ANGEL2, FRMPD4, IFT74, PPP1R1C, CERKL, NEUROD1, FYB1, CRLS1, NR4A2, MED19, IL23R, ZC3H12B, IRGM,
MTMR2, OR51A7, E2F4, SLITRK1, SLC25A17, UGT2A2, MRTFB, MTERF2, DPPA2, DTHD1, OR10A3, C5, CHD4, MAGEA10, OLR1, LY6S, OR9G4, BCL11B, FAM228B, DDX18, TAS2R7, UBXN11, CAPSL, HORMAD2, OR2V2,
PPP1R17, OR6C76, RNGTT, ORM2, DYM, PREPL, STK4, PLD3, ASPA, SRFBP1, OR5B12, OR10Z1, ELL2, CYP19A1, SPATA9, H2BC4, SH2D1B, FGF10, AP5M1, ARHGAP36, DEFB116, XCL1, TFRC, S100Z, PLSCR1,
CHRNA5, FGF13, HAO1, OR10AD1, VTA1, CAPZA1, MIA, TECTB, OR10G9, C4BPA, OR2A12, ERC2, LPAR4, CDK14, OR51F1, UNC80, OR5AC2, DMTF1, PARP4, CPAP, SIAH3, METTL9, GNAT3, PARP16, KITLG,
CHGA, FMO1, OR5M1, EPHX4, CLPTM1, SMIM40, CD83, DCAF17, SGPP2, TAS2R42, LNX1, PPT1, CS, ERMN, MYRFL, RPL29, RLBP1, SERPINA1, SCPPPQ1, YPEL1, MGAM2, BLVRA, ALDH3A1, THOC1, TRDN,
KLB, SAMSN1, OR5T3, ANKRD44, OR2J2, CDC42SE1, BORCS5, GRM5, TAS2R46, FDCSP, ATP6V0D2, REPS1, OR10W1, SLC25A30, SELENBP1, NECAP1, FBXL5, TMCO2, PCDHB3, FAM43A, PRSS58, TNR, BST2, IMMP2L, DCTN2,
ZNF558, LBX2, SYT3, TM9SF4, OAS1, ZWILCH, NOTCH2, OR5D14, CAPZB, AGR2, BPIFA1, NLRP14, AGTR1, CPAMD8, TMEM167A, POLE2, OR6C3, PRPS1L1, OSGEPL1, EIF1AY, TAAR8, OR5K2, DEFB4B, SAP18, DNAI3,
LPA, HENMT1, CLCA4, OR4K1, TFAP2B, HNMT, OR2T7, KNSTRN, DNAH7, PRR23B, MS4A8, NAA20, IFIT3, KRTAP15-1, RNF113A, UBL4A, TAS2R13, OR2A14, A1CF, TMEM232, TTR, SPATA31G1, ADCY8, MAOB, RBM24,
MFAP1, DCX, OR52R1, NUDT21, LHFPL3, LAMA2, C2CD5, CXCR1, SALL3, RCOR1, H2AB2, SH3D19, SPATA7, ATP11B, ARMCX1, KTN1, AKAIN1, NTN1, ANKRD22, SURF6, HOXB4, NT5C3A, SPINK5, NOX4, DEFB105B,
MAML2, LOC112694756, LSM14A, M1AP, PRKAG2, SPAM1, CHCHD4, MOCS1, LYZL6, YPEL5, SELENOP, COL11A2, NEK4, KLHL24, MBD3L5, SLC6A9, GRID2, MED30, PIK3C2G, CLPX, ABTB3, QPCT, CSRNP3, TMPRSS6, TMEM74,
TET3, ART4, PKHD1L1, NALCN, WASHC3, PATE3, PROC, PHEX, TERF2, L3MBTL1, PELI2, ZNF775, ISOC2, TMEM106B, EBF2, CDCA5, ZFPL1, AXDND1, PENK, PNRC1, CUEDC2, FEM1C, DNAJA1, RPL15, PGC,
TMEM160, PNISR, PTPRR, DDX55, TRMT13, NFX1, TRIM44, SOX4, PLIN1, ING1, OR5D16, PIGC, CPB2, SPINK7, TBCE, XRCC6, CLEC12A, NKX1-1, OR13C8, OR10X1, MYCBP, GATC, TRIAP1, TEKT5, DTD1,
RBM8A, OR2AP1, SERPINA3, PLA2G4C, LRRC39, NR2C2, IREB2, CUBN, ACTBL2, PBLD, ALAS2, HIKESHI, BCL2L15, OR10G6, OR4A15, OR2A2, CLDN20, SP9, NDST4, METTL2B, IL22, LRIF1, CCNT1, SPMIP11, PCDHGA12,
DCAKD, OR8K1, CASK, STK24, LPAR6, ZNF800, DSG4, SPAG17, DMAP1, OR2Y1, ABHD12B, ESRRG, DDX3Y, TENT5D, TOP2A, AGA, EHBP1, DTNA, RSL1D1, NAT8, ZDHHC13, WDR44, TFEB, WAC, CMTR2,
KCNJ13, RAG2, RNF150, KCNC3, MAP1B, OR1N1, CCNC, KCNE4, MED27, CEP295NL, STX19, TPBG, DDX54, VPS25, FCHSD2, RSPH10B, DARS2, CHI3L1, PGAP1, LIPH, RPP38, HCFC1R1, SMNDC1, PHF11, EYA1,
CEACAM18, EXT2, OR9G9, MOK, ABCD2, UGT3A2, OR8B12, CREB5, DOK7, PLPP1, HNF1A, ARHGEF33, PIN4, PITPNM1, WNT11, TREML4, SCO2, SLC22A13, ZNF212, SHKBP1, OSTN, CAPN6, RIPPLY2, GCLM, GCLC,
DPT, RCBTB2, KRTAP11-1, KRTAP13-3, OR56B1, QRFPR, TNFSF15, OR52B6, IL1RAPL1, DIAPH2, RNF128, OR10G3, KDM4C, CEP43, TCTN1, HOXA3, AGBL4, OR56A3, MS4A6A, SERPINB2, SUPT4H1, AGTRAP, TAF5, ITGA10, PLAA,
PCDHGA3, RTCA, CCNB2, TMEM69, TREM1, INSYN2B, AADACL2, SCN2A, ANGPTL3, OR2L13, OR8U3, LHFPL7, ATP6V1H, HDGF, CORT, RDH16, IL6ST-DT, SULT1E1, CLK4, ADGRG4, JPT2, OR4C6, MAT2B, IQCJ, OR13J1,
NECTIN4, SPATA46, FAM90A19, COMMD5, TASOR, FLRT2, COX16, CTF1, SPATC1, STK25, CPNE2, GFRAL, RPLP1, OR12D3, LBX1, TTL, FJX1, NIPSNAP3A, HSPA9, GC, SNX19, ERRFI1, FMN2, CENPW, GOLGA8G,
GLYAT, CHODL, VSTM2A, FASN, ZKSCAN1, CKS2, PFN4, POLR1A, CDK4, CPA2, DCUN1D1, SULF1, ZSCAN26, CD3E, ACTR8, UBA3, SLC6A20, KCNIP3, IL12B, ASXL2, MKNK2, CATSPERH, DLGAP1, NTAQ1, KRTAP5-2,
LMLN, OR52B2, SQOR, ZNF804A, NUDT12, UFC1, SEC23A, VPS45, FBLN1, SNAPC1, RHOU, HOMER1, PPP4R3C, KYNU, BTF3L4, CCPG1, PIERCE2, TRIT1, BRMS1L, RHBDF2, ATOH7, MRPL50, CBX1, SEC62, LMBRD1,
MYH1, MATCAP2, FYB2, OR51C1, POLK, CCDC17, FRY, TMEM53, ASCC3, UGT1A7, PATL1, RHOG, MAMLD1, SMOX, RRAGC, TTI2, BRF2, IPMK, FAM236B, PTGR2, SCP2D1, HECTD3, NUAK2, UBP1, ASPG,
MRNIP, LIMS3, AKAP13, WDR1, ACSM2B, SUMF1, RASL12, PNMA5, BOLA2B, TMPRSS7, IBSP, ECI2, SGCZ, SGCG, ZNF233, GRIPAP1, CCDC12, APOL3, CRYL1, OR52A5, USP11, PCDH9, TTC8, IPO7, PDE6C,
FLG2, PCDH10, CARS2, CD55, ZFP37, CYP4F8, OR2F2, CFAP144, KLK1, WDR13, APOM, WDR27, GPR18, CCDC174, GRB14, PEDS1, VSNL1, RSPH4A, TCEAL6, UXT, ARHGAP9, IL18, MAPRE2, CCDC179, COQ7,
VEZT, YAE1, TAF7, ACOD1, HEXIM2, MS4A7, GP2, RABEPK, HNRNPC, TFDP2, RPL28, PCDHGA4, LMAN1, PLPP3, ASB4, PKIG, CABS1, FUZ, EIF4E, ZNF711, GZMB, LIPM, DPY30, RLIG1, SMCO2,
MPZ, M6PR, PCDHA11, SKA1, APBB1IP, HMG20A, CUL2, TRIM29, TGFBRAP1, SSBP3, ZNF207, CNPY4, TAF6, ARAP2, CNGA1, PANK4, CXXC4, MMP27, PSMB7, OR6C74, OR8K5, SOS1, NUP160, ADGRF4, OR10H2,
MMP12, HDAC4, PKN1, DEFB130B, TLR8, AP4S1, SLC17A3, MCTS1, SORBS2, DMD, DDI1, SEC31A, COLEC10, MDM4, DKK4, TLR4, TMEFF2, SUPT16H, EMILIN1, ARSJ, SYSRN, OR13A1, PFKM, KRT20, PDE1A,
TMEM8B, STX8, LSM10, SLC25A5, ATP10B, OR4F29, MRPS33, NUS1, ANGPTL1, SEMA3A, OR1B1, RGS21, AMELX, OR6B1, BACC1, CD320, ENDOV, HMOX2, OR4E1, MED4, OR4K2, PER1, MAPK14, GDPD4, PNO1,
TRIM31, SELENOT, TP53RK, ELAVL4, ZNF334, POT1, RGS6, FAM53C, FRK, CSPG5, UPF3B, RBM44, NHLH2, PCDHGA11, USP44, CPLX4, HTR3B, TUBB, OR4C12, ECD, FAM149B1, GGACT, KLHL7, DOCK8, ZNF597,
FANCL, RBMXL1, PAX9, QARS1, OR5M3, MALSU1, SERPINB6, NUP210L, MOGAT1, OR13C3, ZNF839, CCDC198, KIF2A, XBP1, DBR1, OXNAD1, GNL3L, HUWE1, VXN, YTHDC2, RPL36AL, MAPKAP1, WDR47, NRDE2, FYN,
HMGXB4, KBTBD7, RORA, UGT1A6, MYO1E, PPP1R2B, VPREB1, SFT2D1, SMCO1, CETN2, NSDHL, ID2, OR8G3, OR4A47, CYP4F2, WDTC1, ELOF1, DENND4A, GRXCR2, KCNJ3, MTCL3, IL17D, RNF138, WWP2, CASP12,
SPATS2, CXCL10, OR10V1, CDH9, GJD2, CEP135, OR4K5, MAP3K4, SERPINI2, PCM1, JKAMP, ADORA3, TMIGD3, TATDN2, STARD7, SIRT7, CPSF6, OR5M9, ACSM1, IL2, FAT1, PCDHB12, HOXC11, TMPRSS11E, CHKA,
RBPMS2, KLHL31, OR2D3, OGFOD1, GALM, TMEM79, DNAH6, RELA, LRRC52, DLK2, ATOSA, CHRM2, RNF4, CALHM5, MRPS2, PPP1CB, GJB2, ACOX3, MSTN, TNFRSF21, TAFA1, RBM27, CCR1, ANKRD40CL, HDAC9,
GKN1, SREK1IP1, HDAC2, BMX, CFAP58, LRRTM4, DNAJC22, ATG4A, XCR1, GYPE, MED12, SLC28A2, ZNF665, STIMATE, FAM170B
